Organism: Homo sapiens
Source: ChEA3, ARCHS4 co-expression library
Content: the 300 genes whose expression follows the factor's most closely across public RNA-seq samples

Co-expressed genes (300):
CCDC122, HTN1, CFAP69, INTU, TIGD1, ASB3, CCDC169, PCDHA4, RPAP2, FRK, FBXO15, NXNL2, TPH2, DYNAP, ZNF471, FAM228B, MIPOL1, HTRA4, EPPIN, KCNV1, AKR1B15, ORC4, ADAM32, WDPCP, TMEM212,
SHISA9, SPATA6L, KIR3DX1, U2AF2, FSIP2, GADL1, FGF13, CLN5, WTIP, CCDC125, TEX9, ASTN2, ZNF670-ZNF695, NUCB1, OLA1P3, CHMP4B, ZNF562, PRKCSH, ZNF519, NFE2L1, IGFL4, INO80C, LDHAL6CP, ZDHHC15, BAG6,
EFCAB6, PUS7L, SPTLC3, TMEM182, FAM221A, GANAB, MINK1, SDF4, ACOT11, ZBTB8B, ADAMTSL3, CYSLTR1, MCF2L2, GNB2, CTDNEP1, KIAA1328, TRAPPC3L, GNB1, POU5F2, ZSCAN30, SZRD1, SLC22A25, PRKACA, TLE5, ODF2L,
ATP9B, TMC2, RAB35, RAB5C, TMEM259, HELB, NELFB, DELEC1, ZNF891, ZNF37A, LHFPL5, HNRNPUL1, PRRC2A, TCAF2, CAPNS1, ABCA9, AP4S1, CCDC90B, NACC1, GALR1, ATXN7L3, ARHGDIA, ZNF37BP, UPF1, RAB1B,
GRINA, EYS, SCAF1, ARF3, TRAF7, SRD5A1, SFT2D2, ZNF774, MMS22L, LCLAT1, CYP46A1, PRPF19, CIC, HNRNPUL2, SNRNP70, ASPA, PPP1R9B, ISY1-RAB43, EFCAB3, PBX2, CYB5R5, SF3A1, PTPA, B4GALNT2, MOGS,
MYLK3, HNRNPUL2-BSCL2, MPV17L, PPP6R1, OR11A1, GPR137C, TCF23, ZNF793, CA5A, SULT1B1, PKD1L2, EIF4E, XRCC2, ATN1, MLLT1, ZNF675, HNRNPL, ZNF431, TFE3, YKT6, LASP1, FBRS, TAOK2, NPFFR1, ATP6V0C,
PCBP1, SF1, RASEF, CENPB, EFCAB12, PPP5D1P, CLPTM1, SHPRH, FLII, INPPL1, ANKRD20A19P, POTEC, CSNK1G2, SART1, CCDC144A, ERF, ZNF713, GSK3A, APH1A, ZNF865, EIF4H, ANAPC2, TEX35, CARM1, NPAP1,
UGGT2, RANBP17, REXO1L1P, ZNF598, PTPN23, ZNF480, SEC61A1, HDGF, AKT1, STK33, DNAJB2, WDR1, MGAT4B, TOGARAM2, ANKRD52, DRC8, FOXL2NB, SLFN12L, GLYR1, BTBD2, CFAP54, ZFAND3, ACTN4, RNFT2, ZNF780A,
ATP10B, APOL4, TBC1D32, CCDC30, DDHD1, ZMIZ2, IQCF3, GLIPR1L2, LRRC57, ANKLE1, CFAP92, ACBD7, MRPL42, SREBF2, BLOC1S6, DNAJC5, EIF4G1, USP5, INTS1, PRDM5, CAPS2, RGPD5, TOR1AIP2, MYH9, P4HB,
ZNF850, TRMT9B, OR7D2, DVL1, FCRL5, SCART1, GTF2IP7, KCNE4, CPSF7, ZNF445, PATE4, DAZAP1, HYKK, MAP7D1, PPP1R12C, GNAI2, CNKSR3, LMF2, NUGGC, AKT1S1, AGO3, UBTF, HNRNPA1P54, CLUH, BSG,
CANT1, ABCC9, GSTO2, BCL9L, LAMP1, EIF5A, ALG11, SKI, PXN, PLXNB2, CNOT12, HTN3, KDM5C, KLF16, CDC42BPB, LRP10, SLC14A2, PKN1, UBE2M, MGAT4C, ANXA6, ZC3H7B, ADAMTS16, ZNF506, HCAR1,
RNF187, TRIM73, SEPTIN9, TAF15, ERVW-1, ZNF280D, KIF6, ADGRD2, PRDM7, RAVER1, PKM, DCAF15, WFDC1, SHC4, CFL1, MTA1, TMEM184B, RDH16, EFHC1, TBL1XR1, ZNF8, PRR12, GLB1L3, GIPC1, CHPF2

Transcription factor: ZNF124 (zinc finger protein 124)
